Organism: Homo sapiens
Source: miEAA, miRPathDB GO Biological process mature

microRNAs (25):
hsa-miR-206 hsa-miR-33b-5p hsa-miR-130a-3p hsa-miR-422a hsa-miR-205-5p hsa-miR-33a-5p hsa-miR-135a-5p hsa-miR-99a-5p hsa-miR-125a-5p hsa-miR-124-3p hsa-miR-130b-3p hsa-miR-29b-3p hsa-miR-128-3p hsa-miR-126-3p hsa-miR-214-3p hsa-miR-184 hsa-miR-1471 hsa-miR-199a-5p hsa-miR-19a-3p hsa-miR-339-3p hsa-miR-21-5p hsa-miR-22-3p hsa-miR-155-5p hsa-miR-125b-5p hsa-miR-9-5p

microRNA set: lipid metabolic process
